Gene list: Brachydactyly-short stature-retinitis pigmentosa syndrome ORPHA:166035
Species: Homo sapiens
Database: Enrichr library Orphanet Augmented 2021
Set type: genes associated with a disease
Resource: http://www.orphadata.org/

Genes (101):
CENPQ, EIF3J, CCT8, NUFIP1, DNAJC2, TTC1, LARP7, UCHL5, ESF1, EEF1E1, MTREX, MRPL47, METAP2, NPM1, EXOSC9, C11orf58, NDUFAF2, SDAD1, SNRPD1, RIOK2, DARS1, CLNS1A, RPAP3, SRP72, NOP58,
PAK1IP1, CCDC43, CCAR1, MRPL1, SSB, UPF3B, CACYBP, UBE2V2, DDX50, HNRNPR, NAA15, RTRAF, LTV1, PWP1, DNAJC8, FXR1, VRK1, SNRPF, NSA2, SNRPB2, FKBP3, RIOK1, CWC22, INTS13, MAGOHB,
RBM34, ZCRB1, KIAA1586, CSTF3, SNW1, DDX46, PPIG, SSBP1, PUM3, SPDL1, RPF2, GLMN, BCCIP, EIF2S2, TMA16, SMC3, MNAT1, SARNP, NIFK, CWC27, SKA2, CETN3, BRIX1, PFDN4, HAT1,
LEO1, ANP32E, ZC3H15, RRP15, HAUS1, MPHOSPH6, KIF20B, AK6, SMC2, HPF1, SAAL1, GTF2F2, SNRNP27, DENR, AIMP1, PPIL4, CCDC59, MPHOSPH10, METTL5, ORC3, MRPS9, PRPF40A, CEBPZ, OLA1, POLR1F,
NAE1
